Gene list: Melanoma SK-MEL-2 BTO:0003476 P001749
Species: Homo sapiens
Database: Enrichr library ProteomicsDB 2020
Set type: proteins with high abundance in a cell line or tissue by mass spectrometry
Resource: https://www.proteomicsdb.org/

Genes (358):
ITGA2, KTN1, EI24, TBX3, ELOVL1, TMED4, BARD1, PPP1R14B, MDH2, BRCC3, HSPA12A, TRAP1, POR, TRERF1, LAMA5, LRRC59, COL18A1, BSG, ETHE1, TTC17, SUCLG1, ASPH, KRT79, MTCH2, GNA11,
GNAI1, LMTK2, CD81, GPX8, ANXA3, TMED9, RBM47, CAPZA1, CTSA, GNAI3, RAB3B, SOD3, PLXND1, PPIC, SLC25A3, SEPTIN11, KDM5A, PGRMC1, EGFR, SSR1, TFRC, SLC25A22, LDHB, LRPPRC, STARD13,
FAM117B, PGRMC2, KDELR3, KIRREL1, SMG7, PTGR1, TPCN1, AIDA, VPS37B, PLOD1, PTPRF, ITGAV, FAM3C, RMND1, TRMT5, PPA1, SIK2, TLN2, PLXNA2, CPNE8, STX3, RAB6A, UBXN4, ANXA4, ALCAM,
FLNA, C1QBP, BCOR, CHD7, SLC26A2, TRIM28, P4HA1, SPRYD7, HDGF, JAG1, KDM6A, FBXO11, EMC2, RAC3, PTGES, UBA1, TPI1, SMYD3, TIMM50, LAMC1, FAAP100, TPR, RIMOC1, TAB2, PRODH,
VDAC3, ACTBL2, ALDH18A1, CRYZ, FLNC, CCDC134, RNF5, NCAM1, PRDM15, HIGD1A, PLXNB2, FAHD1, PHF12, POP1, P4HB, TOR1A, VDAC1, MTMR3, MPDU1, SIRPA, VDAC2, ADAT1, MCU, ZBTB2, PPP1CA,
COL4A2, FKBP14, CLPX, RAB5C, SLC25A1, HSD17B10, LMAN2, MAPK1IP1L, SLC25A11, PHB2, MPZL1, PRR14L, NUFIP1, RCN1, COLGALT1, LARP6, ECI1, TECPR1, KIF23, PECR, PHF21A, NONO, EPC1, COBLL1, TSPAN14,
MYOF, TMEM132A, AGTRAP, HEXB, ANK1, RAB40C, SREBF2, HTRA2, SEC61A1, CMTM7, TXNDC12, CYB5R3, GLDC, CCDC47, ANXA5, SCIN, NARF, CBFA2T2, GNS, TNRC6C, LCLAT1, RAB34, TAMM41, CPD, UBE2J2,
CASZ1, AHNAK, NID2, PTAR1, SFXN3, CERS2, TXNL1, PSAT1, SFPQ, ETFA, TWF1, DPP4, HKDC1, PPA2, CLSTN1, RBPMS, ERP29, GGT7, TOMM22, ESYT1, TMEM165, HSPD1, TNRC18, HSPA9, SLC7A5,
SCAMP2, FCER1G, NCSTN, PROCR, LAMB1, MANSC1, GRPEL1, CHP1, POLDIP2, MTX1, UTRN, DNAJC5, GLS, ACTN4, HAPLN1, NACA, PTMS, LAMB2, SDC2, SLC25A10, LRRC8D, ATP6V0D2, GTF2IRD1, CSPP1, CTDNEP1,
PTPRS, RAB11B, ITGB8, VARS2, AGPAT4, CAPZA2, GNB1, PDHB, APLP2, SULT1A3, DDAH1, NDEL1, ECHS1, GOLM1, BCAM, CLDN1, LDHA, ITM2B, ASRGL1, HMOX2, LRRC8C, TYMS, CA2, ENDOG, NBEAL1,
ACE, MGRN1, DPM1, RDH10, ATP1B3, RNASET2, RAB14, PROX1, MXRA7, PDIA4, BCAP31, PVR, NRCAM, ECE1, F11R, MLEC, NABP2, PTBP1, TKT, XRCC5, TFB2M, CAMLG, LAMP1, NOSIP, KHSRP,
MPST, PTPRJ, NPM3, TTC21B, GIPC1, LYST, RDH13, RRAS2, PDIA3, ING5, HSP90B1, LATS1, MAGI3, RAB3D, PPP1CC, CBR4, FBXL12, HIBADH, GNB2, RNF185, VAPA, PRKCSH, RRAS, POLI, ANP32E,
RRP36, DHRS7, ANXA13, GNG10, PCNA, APEX1, TTC13, ARHGAP39, ANXA2, NEFM, GLUD1, EVI5, USP40, LONP1, TSLIG3C, EZR, RPRD1B, PSPH, REST, ODF2, AHDC1, PRDX4, AP2A2, NUDT21, GANAB,
ATP6AP2, NHLRC3, CADPS, COL4A1, CLN6, SUMF2, SRPRB, ACAD11, CAT, RAB2A, SELENOI, CKAP4, DYNC1I1, L1CAM, SENP6, RGL2, MARF1, RPN1, SNX14, NUP155, ITGB1, CD276, MED27, RHPN2, ACAD10,
GAPDH, GSTK1, ARHGDIA, GSTM3, OTUB1, ABHD11, SLC25A13, SLC2A1
